Organism: Rattus norvegicus
Source: Gene Ontology annotations
Aspect: molecular function
Evidence codes: IEA electronic annotation; ISO sequence orthology

Genes annotated directly (1):
- Dgkq (diacylglycerol kinase, theta): enables, ISO

Genes annotated directly: enables, IEA (11):
Pkn1, Pkn2, Pkn3, Prkcd, Prkce, Prkcg, Prkch, Prkci, Prkcz, Prkd2, Prkd3

Genes annotated directly: enables, IEA; ISO (4):
- Prkcb (protein kinase C, beta)
- Prkcq (protein kinase C, theta)
- Prkca (protein kinase C, alpha)
- Prkd1 (protein kinase D1)

GO term: diacylglycerol-dependent serine/threonine kinase activity
Catalysis of the reaction: ATP + a protein = ADP + a phosphoprotein. This reaction requires diacylglycerol.
Identifier: GO:0004697
Synonyms: diacylglycerol-activated phospholipid-dependent PKC activity; diacylglycerol-activated phospholipid-dependent protein kinase C activity; PKC activity
Parent terms: is a protein serine/threonine kinase activity
Child terms with annotated genes: calcium,diacylglycerol-dependent serine/threonine kinase activity (6); diacylglycerol-dependent, calcium-independent serine/threonine kinase activity (5)
